Curated Gene Ontology annotations of one organism
Evidence codes: ISS sequence or structural similarity

T cell costimulation (biological process, GO:0031295)
- CAV1 (Caveolin-1): involved in, ISS

bicarbonate transport (biological process, GO:0015701)
- CFTR (Cystic fibrosis transmembrane conductance regulator): involved in, ISS

caveola assembly (biological process, GO:0070836)
- CAV2 (Caveolin-2): involved in, ISS PMID:12633858

cellular response to cAMP (biological process, GO:0071320)
- CFTR: involved in, ISS

cellular response to forskolin (biological process, GO:1904322)
- CFTR: involved in, ISS

chloride transmembrane transport (biological process, GO:1902476)
- CFTR: involved in, ISS

endoplasmic reticulum organization (biological process, GO:0007029)
- CAV2: involved in, ISS

intracellular pH elevation (biological process, GO:0051454)
- CFTR: involved in, ISS

membrane hyperpolarization (biological process, GO:0060081)
- CFTR: involved in, ISS

mitochondrion organization (biological process, GO:0007005)
- CAV2: involved in, ISS

multicellular organismal-level water homeostasis (biological process, GO:0050891)
- CFTR: involved in, ISS

negative regulation of cell population proliferation (biological process, GO:0008285)
- TES (Testin): involved in, ISS

negative regulation of endothelial cell proliferation (biological process, GO:0001937)
- CAV2: involved in, ISS

obsolete vesicle docking (biological process, GO:0048278)
- CAV2: involved in, ISS PMID:12743374

positive regulation of dopamine receptor signaling pathway (biological process, GO:0060161)
- CAV2: involved in, ISS PMID:15569306

receptor internalization (biological process, GO:0031623)
- CAV1: involved in, ISS

response to endoplasmic reticulum stress (biological process, GO:0034976)
- CFTR: involved in, ISS

skeletal muscle fiber development (biological process, GO:0048741)
- CAV2: involved in, ISS

sperm capacitation (biological process, GO:0048240)
- CFTR: involved in, ISS

transepithelial water transport (biological process, GO:0035377)
- CFTR: involved in, ISS

vesicle fusion (biological process, GO:0006906)
- CAV2: involved in, ISS PMID:12743374

ATP hydrolysis activity (molecular function, GO:0016887)
- CFTR: enables, ISS

D1 dopamine receptor binding (molecular function, GO:0031748)
- CAV2: enables, ISS PMID:15569306

bicarbonate transmembrane transporter activity (molecular function, GO:0015106)
- CFTR: enables, ISS

chloride channel activity (molecular function, GO:0005254)
- CFTR: enables, ISS

chloride channel inhibitor activity (molecular function, GO:0019869)
- CFTR: enables, ISS

chloride transmembrane transporter activity (molecular function, GO:0015108)
- CFTR: enables, ISS

intracellularly ATP-gated chloride channel activity (molecular function, GO:0005260)
- CFTR: enables, ISS

oxysterol binding (molecular function, GO:0008142)
- CAV1: enables, ISS

zinc ion binding (molecular function, GO:0008270)
- TES: enables, ISS

FAR/SIP/STRIPAK complex (cellular component, GO:0090443)
- CTTNBP2 (Cortactin-binding protein 2): part of, ISS

apical plasma membrane (cellular component, GO:0016324)
- CFTR: located in, ISS

caveola (cellular component, GO:0005901)
- CAV1: located in, ISS
- CAV2: located in, ISS PMID:15703204

chromosome (cellular component, GO:0005694)
- CFDP1 (Heterochromatin-stabilizing protein CFDP1): located in, ISS

cytoplasm (cellular component, GO:0005737)
- CAV1: located in, ISS
- TES: located in, ISS

dendritic spine (cellular component, GO:0043197)
- CTTNBP2: located in, ISS

early endosome (cellular component, GO:0005769)
- CFTR: located in, ISS

early endosome membrane (cellular component, GO:0031901)
- CFTR: located in, ISS

endoplasmic reticulum membrane (cellular component, GO:0005789)
- CFTR: located in, ISS

endosome (cellular component, GO:0005768)
- CAV1: located in, ISS

membrane (cellular component, GO:0016020)
- CFTR: located in, ISS

membrane raft (cellular component, GO:0045121)
- CAV1: located in, ISS

mitochondrial inner membrane (cellular component, GO:0005743)
- MT-CYB (Cytochrome b): located in, ISS

nucleus (cellular component, GO:0005634)
- CFDP1: located in, ISS
- CFTR: located in, ISS

perinuclear region of cytoplasm (cellular component, GO:0048471)
- CAV2: located in, ISS PMID:18081315

plasma membrane (cellular component, GO:0005886)
- CAV1: located in, ISS
- CFTR: located in, ISS

plasma membrane raft (cellular component, GO:0044853)
- CAV2: located in, ISS PMID:15569306

recycling endosome membrane (cellular component, GO:0055038)
- CFTR: located in, ISS

Organism: Muntiacus reevesi
